Organism: Homo sapiens
Source: ChEA3 tissue library, lung
Content: genes co-expressed with the factor in samples of this tissue

Co-expressed genes (300):
CLEC2D ARHGAP15 CD2 STK17B TRAF3IP3 ANKRD44 GVINP1 SEPTIN1 GPR174 CD8A CORO1A PTPRC SLFN12L BCL11B PSTPIP1 CD3G SP140 TRAC CD8B TBC1D10C TRBC2 SCML4 PTPRCAP KLRC4-KLRK1 ZAP70
NLRC3 RESF1 ABCD2 ITGA4 PTPN22 APOBEC3G CD84 AC013264.1 PTPN7 PARP8 CD3D SIT1 CD3E MAP4K1 LCK THEMIS SH2D1A CCR5 STAT4 EMB KLRK1 RASAL3 PYHIN1 JAK3 CAMK4
TIGIT GZMK GPR171 ARAP2 TMEM229B GZMA CD27 PDCD1 CXCR6 UBASH3A DENND2D IKZF1 GAB3 GZMM CXCR3 SLAMF7 CBLB RAC2 SASH3 ACAP1 APBB1IP ZNF831 ARHGAP9 TRAT1 ARRDC5
CD96 STK4 GIMAP1-GIMAP5 RCSD1 PPP2R2B SIRPG FCMR TRAF5 FASLG NLRC5 SP100 PVRIG HCST GIMAP4 KLRD1 SAMD3 CCL4 SLA SKAP1 GZMH RAPGEF6 DOCK8 APOBEC3H FCRL3 ADGRG5
MCOLN2 ITK CD37 CD200R1 KLRC4 CD48 TTC24 IL16 ITGAL GIMAP7 ARHGAP30 GBP5 JAKMIP1 RP11-75L1.2 SNX20 ABI3 LIME1 NKG7 APOBEC3D ATF7IP SP4 TRBC1 IPCEF1 CYFIP2 LIMD2
INPP5D PPP2R5C IFNG ITGB7 DEF6 IFITM1 APOBEC3C AOAH TMC8 RASA2 LEPROTL1 KLRG1 ITGAE FCRL6 SPN NFATC2 PTPN4 CD69 KLF12 RNF125 ZNF683 GIMAP2 PDE3B CXCR4 SELPLG
ARHGAP25 TRAV12-2 LY9 C16orf54 ARHGAP45 NELL2 HCLS1 PRKCQ TRGC2 ARHGEF6 OXNAD1 TOMM20P2 PRKACB GIMAP1 ZFYVE28 CD5 LSP1 FYB1 HERPUD2 PATL2 SIDT1 CYTH4 RP11-693N9.2 RGS1 CRLF3
AGAP2 IL10RA TRAV17 DOCK10 CEP85L TRAV19 AKNA DENND1C LAX1 ICAM3 EVI2A SYNRG TRBV7-9 ASB2 ARPC2 LAG3 IL32 DENND1B FGD3 INPP4B GNG2 GZMB EVI2B TRBV13 SLAMF6
RP11-217O12.1 IL21R DOCK2 GPR68 TNFSF8 TAPBP P2RY10 GIMAP5 RHOH LDLRAD4 CRTAM PIK3CG LAT BTN3A1 LNPEP BTN3A2 RP11-705C15.2 CNTRL RP4-583P15.14 LCP1 ITM2A SP110 ZNF80 LYST IL27RA
EOMES TOX ZNF800 FNDC9 RBL2 IL2RB IGHV1OR15-1 RP11-294C11.4 MBP CELF2 ELMO1 ARHGEF3 PPM1M SH2D2A PRKCH HNRNPA1P34 FTH1P22 CCL4L2 RINL CCL5 TRAV9-2 CLECL1 ANKRD12 TRBV6-1 TRAV14DV4
RASGRP1 LCP2 TAGAP TRAV21 CASP8 TNFRSF9 LTB SPATA13 RGS14 MYO1G BTLA PDCD4 WNT1 E2F3P1 TRAV26-1 TRAV12-1 FAM120B TRAV3 CYBC1 TRBV20-1 CD53 GPRIN3 TRAV5 RP11-16E23.4 STK10
CENPC CTSW MGAT4A CD6 TRIM22 PIK3IP1 CNOT6L RP11-1094M14.8 PRDM1 KCNAB2 CD52 CTB-133G6.1 PSMB10 KIAA0825 TRBV4-1 ZNF708 CD8B2 TRAV4 GIT2 CD247 TRBV6-5 PTPN6 ARHGDIB GPR65 TRAV38-1

Transcription factor: IKZF3 (IKAROS family zinc finger 3)
